zinc:bicarbonate symporter activity
Homo sapiens, Gene Ontology annotations

Enables the transfer of a solute or solutes from one side of a membrane to the other according to the reaction: zinc(out) + HCO3-(out) = zinc(in) + HCO3-(in).

Identifier: GO:0140412
Synonyms: zinc:hydrogencarbonate symporter activity
Parent terms: is a zinc ion transmembrane transporter activity; is a monoatomic cation:bicarbonate symporter activity
Aspect: molecular function
Evidence codes: IEA electronic annotation

Genes annotated directly (1):
- SLC39A8 (solute carrier family 39 member 8): enables, IEA
